Organism: Mus musculus
Source: Alliance of Genome Resources curated wild-type expression
Aspect: anatomical structure
Further genes annotated only to more specific terms: 2231

Genes expressed here (20):
- Pbx3 (pre B cell leukemia homeobox 3): (TS20, RNA in situ) PMID:16434237
- Podxl2 (podocalyxin-like 2): (TS22, RNA in situ) PMID:15953540
- Shh (sonic hedgehog signaling molecule): (TS18, RNA in situ) PMID:17962963
- Ccn2 (cellular communication network factor 2): (TS23, RNA in situ) PMID:21267068
- Foxa2 (forkhead box A2): (TS28, immunohistochemistry) PMID:15567715
- Nkx2-1 (NK2 homeobox 1): (TS20, immunohistochemistry) PMID:16342117
- Csnk2b (casein kinase 2, beta polypeptide): (TS20, immunohistochemistry) PMID:8184654; (TS19, immunohistochemistry) PMID:8184654
- Inhba (inhibin beta-A): (TS20, RNA in situ) PMID:7821227
- Yap1 (yes-associated protein 1): (TS19, immunohistochemistry) PMID:33515576
- Frat1 (frequently rearranged in advanced T cell lymphomas): (TS27, knock-in reporter) PMID:10534617
- Lfng (LFNG O-fucosylpeptide 3-beta-N-acetylglucosaminyltransferase): (TS21, RNA in situ) PMID:11044610
- Chst7 (carbohydrate sulfotransferase 7): (TS28, northern) PMID:10913333
- Hoxb5 (homeobox B5): (TS20, immunohistochemistry) PMID:1353982
- Hoxd4 (homeobox D4): (TS20, RNA in situ) PMID:1982431
- Cthrc1 (collagen triple helix repeat containing 1): (TS22, RNA in situ) PMID:16678498
- Lclat1 (lysocardiolipin acyltransferase 1): (TS15, RNA in situ) PMID:20503378
- Pithd1 (PITH (C-terminal proteasome-interacting domain of thioredoxin-like) domain containing 1): (TS23, RNA in situ) PMID:21267068
- Csnk2a1 (casein kinase 2, alpha 1 polypeptide): (TS19, immunohistochemistry) PMID:8184654; (TS20, immunohistochemistry) PMID:8184654
- Nr2f2 (nuclear receptor subfamily 2, group F, member 2): (TS19, RNA in situ) PMID:10862743
- Atp1b1 (ATPase, Na+/K+ transporting, beta 1 polypeptide): (TS23, RNA in situ) PMID:21267068

Structure: respiratory tract
Identifier: EMAPA:16737
Parent terms: part of respiratory system
Child terms with annotated genes: lower respiratory tract (2212); upper respiratory tract (55); respiratory tract epithelium (192)
